Organism: Homo sapiens
Source: Harmonizome dataset DisGeNET Gene-Disease Associations
Set type: disease
Association: gene-disease associations curated from genetic association studies
Measurement: genetic association by data aggregation from genome-wide association and other genetic association studies

Genes (16):
- TNF (tumor necrosis factor)
- NLRP12 (NLR family pyrin domain containing 12)
- NOD2 (nucleotide binding oligomerization domain containing 2)
- TNFRSF1A (TNF receptor superfamily member 1A)
- RIPK1 (receptor interacting serine/threonine kinase 1)
- MVK (mevalonate kinase)
- MEFV (MEFV innate immunity regulator, pyrin)
- CAPS (calcyphosine)
- SPAG7 (sperm associated antigen 7)
- CASP1 (caspase 1)
- IL1B (interleukin 1 beta)
- CES2 (carboxylesterase 2)
- GSDMD (gasdermin D)
- IL1A (interleukin 1 alpha)
- NLRP3 (NLR family pyrin domain containing 3)
- IL1RN (interleukin 1 receptor antagonist)

Set: Periodic Fever Syndrome
Link: https://www.disgenet.org/browser/0/1/0/C3889979
